ventral nerve cord commissure
Drosophila melanogaster, FlyBase phenotype annotations (phenotypic class, or the anatomical structure affected)

Any symmetrical commissure (FBbt:00005103) that is part of some ventral nerve cord (FBbt:00005097).

Identifier: FBbt:00049998
Synonyms: ventral nervous system commissure; VNC commissure; VNS commissure
Parent terms: is a symmetrical commissure; part of ventral nerve cord
Child terms with annotated genes: larval ventral nerve cord commissure (29)

Genes whose perturbation gives this phenotype (1):
- comm (commissureless): comm<1> (somatic clone) PMID:12928898; comm<5> (somatic clone) PMID:12928898

Further genes annotated to more specific terms (28):
Abl, beta-Spec, D, Dark, dock, drl, ems, fand, fra, gkt, Hem, HSPC300, kuz, loqs, mmy, mud, pnt, robo1, SCAR, sim, siz, sli, spen, spi, Trim9,
tutl, vn, wrapper
